Organism: Homo sapiens
Source: ChEA3, Enrichr query co-occurrence library
Content: the 300 genes that most often appear with the factor in gene lists submitted for enrichment analysis

Co-occurring genes (299):
BHLHE40, EGR1, FOS, DUSP12, JUNB, JUN, DUSP6, TXNIP, CDKN1A, DDIT4, GADD45B, ATF3, IER3, KLF6, SGK1, NCOA3, MYC, ZFP36, IER2, TRIB1, BTG2, DUSP5, KLF4, NR4A1, NFKBIA,
ID2, GADD45A, FOSL2, RGS2, ID1, HOOK2, MAFF, EGR2, PHLDA1, THBS1, CCN1, SOCS3, FOSB, ERRFI1, CEBPB, PPP1R15A, NFIL3, PLK2, VEGFA, ID3, GATD3, PXDN, NDRG1, RHOB, CSRNP1,
CCN2, HBEGF, TNFAIP3, ZFP36L1, SLC38A2, LGALS1, SMAD7, TIPARP, IER5, NR4A2, VIM, PFKFB3, HMOX1, ADM, LONP1, EGR3, BTG1, SLC38A1, ITM2C, PRNP, ARRDC3, ANXA2, CCND1, AURKB, INSIG1,
EMP1, KLF9, MT2A, DDR2, SLC7A5, SERPINE1, HSPB1, DUSP4, CD44, S100A10, BCL6, GADD45G, ZFP36L2, PTGS2, LGALS3, IRF1, UBC, TRAF3, GEM, CITED2, CTDSP2, MCL1, DLEC1, ANXA1, SDC4,
ETS2, TSC22D1, TNFRSF12A, RND3, HSPA8, HERPUD1, NFKBIZ, SIK1, PGAP3, IRS2, TSC22D3, IFITM3, HIF1A, GDF15, SERPINB8, CSTB, PMAIP1, CD9, ACTB, SLC2A3, LDHA, NAMPT, TFRC, NR4A3, HSPA5,
LDLR, POLR1G, AHNAK, ARID5B, CEBPD, PMEPA1, IGFBP4, FABP5P1, CNTN1, SOCS2, TGIF1, ICAM1, ADAMTS1, PTP4A1, RRM2, ENC1, DDIT3, TGFBI, FN1, MAFB, PLAUR, JUND, DNPEP, SOX4, PDPK1,
SLC2A1, CCL2, TOB1, TUBB2A, IFRD1, SMIM29, IRF2BP2, RGS16, KLF2, TINAGL1, PIM3, TIMP1, CXCL10, HOOK1, CXCR4, ACTN1, GLUL, CCND2, SERTAD1, MKNK2, HSP90AA1, SLC25A21, SPRY2, TUBA1A, ABCA1,
CXXC1, LRIG1, PNRC1, HSPH1, MCM2, H1-2, CLIC4, PKM, TUBB6, EPAS1, CAV1, FTH1, ARL4C, ATP1B1, PTP4A3, BCL3, ACTG1, DPYSL2, TAGLN2, SKIL, ITGA6, EIF1, ARRDC4, PCDHB16, EPHA2,
S100A6, SLC20A1, ANGPTL4, COLEC11, FKBP5, CTSB, LMNA, DNAJB1, PIK3R1, FOSL1, NOL3, MSMO1, CYP1B1, MRPS12, XBP1P1, SQSTM1, SLC7A11, MYH9, PLPP3, PLIN2, NRP1, SERPINE2, DHRS3, MTHFD2, SPARC,
NR3C1, IGFBP3, PRSS23, KDM6B, PLK3, SMAD3, MARCKS, G0S2, JAG1, LITAF, AHR, FHL2, PDK4, B2M, MYADM, CD55, CDC42EP3, ETS1, BAG3, PLAU, ATF4, NEDD9, YWHAZ, MIDN, S100A4,
AZIN1, AKAP12, CLU, HMGCS1, HMGB2, STAT1, TGM2, TRIB3, VSIG2, CD83, HSP90AB1, DNAJA1, ASNS, GAPDH, SLC3A2, INHBA, BASP1, TUBA4A, CXCL2, CSRP1, MTCH1, MGLL, ANXA5, ALDOA, HHAT,
AMOTL2, IDI1, NOCT, MARCKSL1, ST3GAL1, CA2, H1-0, DUSP10, NFE2L2, RTN4, GNPDA1, MAP3K8, NIBAN1, HIVEP2, MLF2, GJA1, MRPS7, EFNB2, MKI67, TENT5A, NR1D2, C3, COL1A1, MRTFA

Transcription factor: KLF10 (KLF transcription factor 10)
